Phenotype: Long eyelashes in irregular rows
Species: Homo sapiens
Database: Human Phenotype Ontology gene annotations
Identifier: HP:0007740
Parent terms: is a Long eyelashes

Genes with this phenotype in their diseases (2):
- HSPG2 (heparan sulfate proteoglycan 2): Schwartz-Jampel syndrome type 1 (OMIM:255800); Schwartz-Jampel syndrome (ORPHA:800, occasional)
- SLC25A24 (solute carrier family 25 member 24): Progeroid syndrome, Petty type (ORPHA:2963, very frequent)
